# BATF2 (basic leucine zipper ATF-like transcription factor 2)

Organism: Homo sapiens
Source: ChEA3 tissue library, hematopoietic
Content: genes co-expressed with the factor in samples of this tissue

Co-expressed genes (300):
ELK2AP, IGLV3-4, AC004870.5, IGLCOR22-2, RP11-677O4.4, MAPKAPK5P1, MEIOSIN, HNRNPABP1, PCMTD1P1, TUBA3C, CNOT7P2, SNX18P14, OR4F16, OR4F29, CTB-60B18.22, RAC1P9, KCNK16, HINT3, ACTR3BP3, RP11-702C7.2, ZNF280A, CTC1, OPN1MW3, RP11-707M1.1, CYP2G2P,
ASS1P5, RP11-451H23.2, AC064850.4, EXOC7P1, HES7, RPL12P23, GFY, IFNL4, RP4-799P18.5, RNASEH1P1, SNRPGP2, RPL12P34, AC073150.6, DUX4L45, CEACAM18, PGLYRP2, PES1P1, RP11-500M8.6, RP13-582O9.6, CTB-54O9.9, ARL6IP1P2, RP11-69H7.2, CTC-534B23.1, RP11-748H22.1, NEFHP1,
OR51A5P, ALOX12P1, ZNF324B, OR52K3P, LA16C-60G3.7, FPR1, KLF14, SFTPC, FPR2, RTL3, RP5-874C20.7, HBZP1, SOX8, CFAP157, HMGB4, APOBEC3A, H2AC25, TMEM107, PI3, S100A11, TNFAIP6, CMTM2, NTMT2, EMX2, SNAPC5P1,
CACNA1E, AC024067.1, IFIT3, SETP20, RP5-875O13.6, SAMD13, SLC16A11, CXCR1, TAGLN2P1, PILRA, NF1P8, ZNF75A, OAS1, GBP1P1, PPM1N, GATA5, RP11-9E13.4, VENTXP3, IGSF6, OXCT2, QRFP, SLC25A48, ANHX, TLR8, UBTFL9,
RP11-678G14.6, C3AR1, OASL, ADGRE3, FOXD4L4, SOWAHB, CXCR2, RP11-320A16.1, SIRPB1, RP11-536P16.5, RP11-438L7.3, CFAP99, SDC3, FGF18, CDA, RPS3AP46, TMC5, IFITM2, SIRPD, ST13P2, TNFSF10, ANKRD34B, PCMTD1P2, LMO3, KLHL4,
SCAND3, AADACL3, ABC13-47488600E17.1, SERPINA1, HMGN1P14, CACNA1I, JADE3, AC084290.2, SAYSD1, DRC1, ADRB1, ADAMTS18, H3C9P, RBP3, CATSPER1, GIMAP4, PGA5, FARSBP1, FCGR3B, CARD16, RP11-436M15.1, RP4-539M6.18, HOXC9, GRIA4, CTC-559E9.12,
AC006014.7, AC004556.1, AC091493.1, RPL3P8, MNDA, WARS1, UBTFL11, DUSP13B, CELF5, AQP9, SPATA20P1, VNN2, NCF2, GM2AP2, MSRB1, MAGEC1, SEC63P2, RPL13P6, SIGLEC7, GCM1, EFR3B, SIAE, EXTL1, MDGA2, SLC22A8,
GBP1, AC255093.2, CASP5, DNAAF19, GPBAR1, S100A5, CACNG7, PNKDP1, SCUBE1, IL27, RGS7BP, FCGR2A, AC079199.2, DPP9, CT62, CCR3, F8A2, FGL2, AC079325.6, FCER1G, S100A8, SIGLEC9, CD68, ZNF66, FCGR1BP,
IFI30, AJM1, PCDHA11, BMX, NXF2B, RP11-321E2.5, KRT38, AC010492.5, CD14, HTATSF1P1, TYROBP, DSCAML1, IFIT1, RP4-576H24.2, IL1R2, AP004290.1, RP11-428G5.6, IFIT2, DNAJB12, RYR1, RP5-1053E7.2, CARD17P, CTSS, SNCG, SMPDL3A,
FYB1, SLAMF8, GPR84, NECAB2, PFDN6, CXCR2P1, IL1RAPL1, CLEC4E, LHX8, RP11-568G20.2, ST13P18, MTND3P9, MX1, MCEMP1, RPSAP39, CALB2, ENPP1, LILRA3, TFF3, P2RY13, PSAP, NDUFS7, ADAM20P3, ISG15, RP11-540D14.8,
ORM1, KRT23, PAK5, LRRC4B, ECI1, MTHFD2P1, TMEM37, KLHL25, CSKMT, GOLGA5P1, ARHGAP44, LILRA5, GLI1, SEMA4G, RTP4, CELF4, RP11-756P10.3, PSG2, LST1, BRCC3P1, MTND5P32, CLDN7, DOK2, COL5A3, RP11-528A10.1,
IFITM1, ZDHHC23, ASS1P12, SUMO1P1, NLRC4, ELOVL3, MTCO3P39, MS4A7, NPC2, SORCS2, FLRT1, FTL, C1QB, SNHG32, PADI6, CHEK2P2, LIPN, SLC35B3, GIMAP8, NOVA1, HCK, CLIC1, C1orf162, TFAP2C, TGM3
